Organism: Homo sapiens
Source: LncTarD

Negatively regulated targets (1):
- MYCN (MYCN proto-oncogene, bHLH transcription factor): Rhabdomyosarcoma, post-transcriptional level, cell growth(-); Neuroblastoma, cell growth(-); PMID 29466962

Regulator (lncRNA or gene): MYCNOS-01 (MYCN opposite strand)
